GO term: acireductone synthase activity
Species: Danio rerio
Database: Gene Ontology annotations
Description: Catalysis of the reactions:5-methylsulfanyl-2,3-dioxopentyl phosphate + H2O = 1,2-dihydroxy-5-(methylsulfanyl)pent-1-en-3-one + phosphate.
Identifier: GO:0043874
Parent terms: is a phosphatase activity
Aspect: molecular function
Evidence codes: IBA biological aspect of ancestor; IEA electronic annotation; ISS sequence or structural similarity

Genes annotated directly (1):
- enoph1 (enolase-phosphatase 1): enables, IEA; ISS; IBA
